# negative regulation of protein maturation

Organism: Homo sapiens
Source: Gene Ontology annotations
Aspect: biological process
Evidence codes: ISS sequence or structural similarity

Any process that stops, prevents or reduces the frequency, rate or extent of protein maturation.

Genes annotated directly (1):
- AKT1 (AKT serine/threonine kinase 1): involved in, ISS (part of cellular response to rapamycin)

Further genes annotated to more specific terms (21):
- CHAC1 (ChaC glutathione specific gamma-glutamylcyclotransferase 1)
- ACP4 (acid phosphatase 4)
- SNX12 (sorting nexin 12)
- FURIN (furin, paired basic amino acid cleaving enzyme)
- THBS1 (thrombospondin 1)
- MIR152 (microRNA 152)
- LRRK2 (leucine rich repeat kinase 2)
- SERPINF2 (serpin family F member 2)
- SERPINE2 (serpin family E member 2)
- SERPINE1 (serpin family E member 1)
- FGA (fibrinogen alpha chain)
- TMEM98 (transmembrane protein 98)
- USP17L2 (ubiquitin specific peptidase 17 like family member 2)
- MAGEA3 (MAGE family member A3)
- PLAU (plasminogen activator, urokinase)
- NLRP7 (NLR family pyrin domain containing 7)
- CTSZ (cathepsin Z)
- MDM2 (MDM2 proto-oncogene)
- PLAT (plasminogen activator, tissue type)
- PRNP (prion protein (Kanno blood group))
- GAS1 (growth arrest specific 1)

Identifier: GO:1903318
Synonyms: down regulation of protein maturation; down-regulation of protein maturation; downregulation of protein maturation
Parent terms: is a negative regulation of gene expression; is a negative regulation of protein metabolic process; is a regulation of protein maturation
Regulates: negatively regulates protein maturation
Child terms with annotated genes: negative regulation of protein processing (20); negative regulation of protein activation cascade (1)
